Gene set: Lateral visual area
Species: Mus musculus
Database: Enrichr library Allen Brain Atlas
Set type: genes expressed above or below the brain average in a brain structure
Resource: http://www.brain-map.org/

Up-regulated or higher (301):
A2ml1, Abca3, Abhd14b, Abtb1, Acap1, Adam10, Adamts9, Afap1l1, Ager, Agmat, Akap6, Akirin1, Ambra1, Ammecr1l, Anapc7, Apbb1, Apbb1ip, Arf4, Arhgap26, Arid4b, Arnt, Ash1l, Atf7, Atoh8, Baz2a,
Bbip1, Birc2, Bmal1, Bmal2, Btg4, Bysl, C17ORF58, C17ORF59, C6ORF141, Cables1, Camk1g, Casp7, Ccdc138, Ccdc86, Ccn1, Cd1d1, Cd300lb, Cd6, Cdkn1a, Cdyl, Cenph, Cic, Cldn9, Cnot1, Cnot6,
Cnpy4, Cntn3, Creb3l4, Crk, Ctsg, Cxcr4, Ahrr, Cyp8b1, Dab2ip, Dbt, Ddx25, Ddx42, Hrh2, Dnajc21, Dnase2b, Dnlz, Dpy30, Dr1, Drc4, Dusp26, Dusp9, Dym, Eed, Efhb, Efhd2,
Egr2, Eif2ak3, Elf2, Esrp1, Ess2, Fadd, Fam174a, Fbrs, Fcho2, Fem1a, Ferd3l, Ferry3, Fibin, Foxn2, Fyb2, Gbp6, Gimap8, Glis1, Glod4, Gmeb1, Gmpr2, Gnl3, Gnpnat1, Gosr1, Gpkow,
Gpr21, Gpr61, Grm3, Grpr, Hand1, Hic1, Hif1a, Hip1, Hmgcr, Hnrnpc, Ifitm5, Ints3, Irx6, Itga4, Jam3, Jsrp1, Kat14, Elk3, Kel, KIAA1462, KIAA1751, Klf5, L3mbtl3, Larp1, Lhfpl1,
Lima1, Llgl2, Lpcat3, Lrrc32, Lrriq4, Lrwd1, Lyar, Lysmd4, Man2b1, Mapk14, Mcm7, Mdfic, Men1, Mindy4, Mkln1, Mns1, MORC2, Mpdu1, Mrps31, Msl3, Myl4, Myo9b, Nap1l3, Ncoa2, Ncr1,
Nectin3, Nfatc4, Nfyb, Nme4, Nmur2, Nop56, Nos3, Nr3c1, Nr4a1, Nt5c, Nudcd3, Nudt14, Obscn, Opn4, Otol1, Pabpn1l, Patz1, Pcdha1, Pdlim1, Per1, Per2, Pex11a, Phgdh, Pik3r5, Pitx2,
Plaur, Plin2, Polq, Rpa2, Polr1d, Polr1h, Polr3h, Ppid, Ppp1r10, Ppp1r15b, Prkx, Prpf39, Pstpip2, Ptcra, Ptpn23, Ptrh1, Ptrh2, Ptx3, Rab5b, Rbck1, Rbm15b, Rbm26, Rcan1, Rcsd1, Rell1,
Rgs3, Rhbdf1, Riok3, Rnf130, Ros1, Rps27a, Rrm2, Rtf1, Rtl1, Rxfp1, Samd4b, Samd7, Sars2, Satb1, Scn4a, Scyl1, Sec14l2, Sec16a, Serp2, Sfrp4, Sh3bp1, Sh3gl3, Siglecg, Slc10a7, Slc17a5,
Slc1a5, Slc25a43, Slc30a4, Slc30a7, Slc35b3, Slc35h1, Slc49a4, Slc72a1, Slc9a4, Slx4, Smg7, Sp4, Spink5, Srr, Ssr4, Stk40, Strc, Stub1, Susd3, Syt13, Sytl2, Taf9, Tas1r1, Tbc1d19, Tead2,
Tent2, Tfpt, Tgfb3, Thbs4, Timm44, Timm8b, Tkfc, Tlr2, Tmem11, Tmem240, Tmem9, Tnnt3, Tnpo3, Trappc2l, Trpc4ap, Trpc5, Trpt1, Tut1, Txndc15, Ubiad1, Ubl5, Ubox5, Uncx, Usp10, Usp24,
Vsig10l, Washc3, Wdfy4, Wdr33, Wnt3a, Wnt9a, Wrap53, Wwtr1, Xab2, Yars2, Yipf3, Yju2, Ykt6, Zbtb33, Zc3h14, Zfp281, Zfp428, Zfp560, Zfp593, Zfp598, Zfp637, Zfp655, ZNF280B, ZNF648, ZNF790,
Zp1

Down-regulated or lower (300):
Adat1, Adgre5, Agxt2, Ahcyl2, Aldh16a1, Aldh1l1, Angptl4, Ano1, Ap2a1, Apool, Arrdc2, Arrdc5, Asb1, Asb10, Atp2c1, Bambi, Bend3, Bmp6, Bmpr1b, Brix1, Btbd16, C14ORF37, C16ORF52, C1galt1, C1ORF234,
C1qtnf3, C2, C20ORF141, C2ORF70, C3ORF52, C5ORF46, C6ORF118, C8ORF58, Cacna1c, Capn9, Caprin2, Cbx2, Ccl24, Ccno, Cd247, Cdk5r1, Cela1, Cftr, Chaf1a, Chd7, Chpt1, Chst3, Cideb, Clcnka, Cldn10,
Cma1, Cmklr2, Cmpk2, Cmtm8, Col4a5, Col8a2, Cryba2, Ctrl, Ctss, Cul7, Cyp1b1, CYP4F12, Derl3, Dhrs13, Dnajb4, Dnhd1, Dscc1, Dynlt2b, Ebp, Eddm3b, Eif6, Enkur, Enox2, Epyc, Eras,
Esco2, Esr2, Exosc3, FAM127A, Fam151b, Fam3b, Fars2, Fbln1, Fbxl13, Fbxo28, Fbxo5, Fbxw10, Fgf17, Fgf18, Fgfr1, Fkbp9, Flt1, Fxyd4, Galm, Gjb5, Gk2, Glb1l, Gldn, Gli1, Glra1,
Gngt1, Gnmt, Golgb1, Gp1ba, Gpn3, Gpr119, Gpr139, Gpx6, Grap, Grm6, Gstcd, Gtpbp10, H1f8, Hacl1, Haus1, Haus4, Higd1a, Hook3, Ier3ip1, Ift52, Il13ra1, Il17rc, Impg2, Incenp, Isl1,
Isl2, Itih5, KIAA0040, Kif26b, Kirrel2, Klhl34, Krcc1, Krt34, Kyat1, Lair1, Lamp2, Lca5l, Ldlr, Leo1, Lgals3, Lingo4, Liph, Lonp2, Lrat, Lrch1, Lrrc14b, Lrrc20, Lrrc40, Ly6g5b, Ly6g6d,
Ly75, Lysmd3, Lyzl4, Macrod1, Mapk6, Ebf3, Masp2, Mbl2, Mboat1, Mcm4, Mcm8, Med8, Megf11, Mgam, Micall2, Mid1, Cblif, Mmp3, Morn3, Mrps11, Ms4a7, Mtm1, Mtss1, Nanos3, Napepld,
NAT6, Nbas, Nfatc1, Ninl, Nlrp3, Nodal, Nrg4, Nrip2, Nt5c3, Nt5dc2, Nudcd2, Or10c1, Or10v1, Or1m1, OR51T1, Or52b2, Ostc, Ovca2, Pabpc4, Pacrgl, Padi2, Pah, Palb2, Paqr6, Pax2,
Pcbd1, Pdgfrl, Pdik1l, Pex3, Pi15, Pld5, Plekha8, Plp2, Poc1b, Pole3, Ppp4c, Ppy, Prkaa1, Prrx2, Ptbp2, Pttg1ip, Rab13, Rad51ap1, Rarres2, Rasip1, Rbak, Rbm27, Rec8, REG1B, Rfc4,
Rfx3, Ric8b, Rit1, Rnf216, Rpain, Rtl3, Sardh, Sdc4, Sephs2, Wbp4, Sfr1, Shroom1, SIGLEC8, Slc12a8, Slc22a12, Slc25a24, Slc26a5, Slc33a2, Slc34a1, Slc35a3, Slc35e1, Slc35f2, Slc44a4, Slc5a8, Slc9a8,
Smtn, Spata22, Srprb, Steap3, STRA13, Styxl1, Tas1r3, TAS2R16, TAS2R40, TAS2R60, Tchp, Tcl1, Tcp11x2, Tektl1, Tespa1, Tfap4, Tgm6, Tmem150b, Tmem160, Tmem185b, Tmem53, Tnfsf14, Trim31, Trim68, Trim9,
Trnt1, Troap, Tst, Ttf2, Ttpa, Txnrd3, Ublcp1, Ung, Upk3b, Usp42, Vsx1, Vwce, Wdr25, Wnt7a, Zbp1, Zbtb49, Zfand2a, Zfand5, Zfhx3, Zfp182, Zfp263, Zfp276, Zfp30, ZNF606, Zswim5
